Auglurant
Homo sapiens, Probes & Drugs

Targets (4):
- CYP1A2 (cytochrome P450 family 1 subfamily A member 2): biochemical pActivity 6.0
- CYP2C9 (cytochrome P450 family 2 subfamily C member 9): biochemical pActivity 4.92
- GRM5 (glutamate metabotropic receptor 5): cellular pActivity 7.85
- KCNH2 (potassium voltage-gated channel subfamily H member 2): cellular pActivity 4.13
